microRNA set: positive regulation of lipophagy (GO:1904504)
Species: Rattus norvegicus
Database: miEAA, GO Annotations indirect mature

microRNAs (1):
- rno-miR-30e-5p
